Organism: Mus musculus
Source: Alliance of Genome Resources disease annotations
Evidence codes: IEA electronic annotation

Associated genes (1):
- Slc4a4 (solute carrier family 4 (anion exchanger), member 4): implicated via orthology, IEA based on SLC4A4 (Hsa)

Disease: proximal renal tubular acidosis-ocular anomaly syndrome
A renal tubular acidosis characterized by a decreased renal HCO3- threshold that has material basis in homozygous mutation in the SLC4A4 gene on chromosome 4q13.
Identifier: DOID:0061195
Synonyms: autosomal recessive proximal renal tubular acidosis with ocular abnormalities and impaired intellectual development; proximal renal tubular acidosis with ocular abnormalities and impaired intellectual development; proximal renal tubular acidosis with ocular abnormalities and mental retardation; proximal RTA, autosomal recessive; PRTAO; SLC4A4-related condition
Parent terms: is a autosomal recessive disease; is a proximal renal tubular acidosis; is a intellectual disability; is a glaucoma
